Organism: Homo sapiens
Source: CellMarker 2.0
Tissue: Oviduct
Condition: normal

Marker genes (1):
- DCN (decorin): experiment (PMID 33852846)

Cell type: Fibroblast, Oviduct
Cell Ontology: CL:0000057
Papers: Single-cell transcriptomics identifies gene expression networks driving differentiation and tumorigenesis in the human fallopian tube. Cell reports 2021 (PMID 33852846)
